Organism: Mus musculus (genes given as human orthologs)
Source: Harmonizome dataset MPO Gene-Phenotype Associations
Set type: phenotype
Association: gene-phenotype associations from phenotyping studies of knockout mice
Measurement: association by various assays depending on phenotype

Genes (15):
- OTX2 (orthodenticle homeobox 2)
- HESX1 (HESX homeobox 1)
- ELOA (elongin A)
- PAK4 (p21 (RAC1) activated kinase 4)
- VCL (vinculin)
- LEP (leptin)
- TULP3 (TUB like protein 3)
- G6PD (glucose-6-phosphate dehydrogenase)
- CFL1 (cofilin 1)
- FOLR1 (folate receptor alpha)
- CHD7 (chromodomain helicase DNA binding protein 7)
- ISL1 (ISL LIM homeobox 1)
- CSK (C-terminal Src kinase)
- DNM1L (dynamin 1L)
- CTBP2 (C-terminal binding protein 2)

Gene set: decreased embryonic neuroepithelium thickness
reduced width of the epithelial cell layer that lines the neural tube and develops into the nervous system and into the neural crest cells (Mammalian Phenotype Ontology, MP_0012703)
Link: http://www.informatics.jax.org/searches/Phat.cgi?id=MP:0012703
